oxidoreductase activity, acting on the aldehyde or oxo group of donors
Candidozyma auris, Gene Ontology annotations

Catalysis of an oxidation-reduction (redox) reaction in which an aldehyde or ketone (oxo) group acts as a hydrogen or electron donor and reduces a hydrogen or electron acceptor.

Identifier: GO:0016903
Parent terms: is a oxidoreductase activity
Child terms with annotated genes: oxidoreductase activity, acting on the aldehyde or oxo group of donors, NAD or NADP as acceptor (31); oxidoreductase activity, acting on the aldehyde or oxo group of donors, disulfide as acceptor (4)
Aspect: molecular function
Evidence codes: IEA electronic annotation

Genes annotated directly (1):
- CJI97_003625: enables, IEA

Further genes annotated to more specific terms (35):
B9J08_003088 B9J08_004659 B9J08_001227 CJI97_002791 CJI97_004793 CJI97_003161 CJI97_001908 B9J08_003785 CJI97_003239 CJI97_003346 CJI97_004379 CJI97_003381 B9J08_002737 CJI97_001327 B9J08_001533 B9J08_003306 CJI97_003721 CJI97_003276 CJI97_003857 B9J08_002303 B9J08_004317 B9J08_003646 CJI97_002153 CJI97_001379 B9J08_004764
CJI97_001776 CJI97_001846 CJI97_004688 B9J08_005580 B9J08_001968 B9J08_003167 B9J08_001279 B9J08_001151 B9J08_002363 CJI97_001455
